Cdk9 (cyclin dependent kinase 9) (part 2 of 3)
Mus musculus, TFLink, small- and large-scale evidence

Targets, continued:
Kifc5b, Fbxw7, Hacd3, Pex12, Ebna1bp2, Xiap, Abcb9, Hsp90ab1, Hnrnpul2, Nodal, Acaa1a, Lancl2, Dgcr8, Retsat, Gadd45b, Calr3, Cops5, Nek6, Phf13, Stard7, Mcrs1, L3hypdh, Rbms2, Dyrk1b, Chkb,
Gcat, Rps27a, Pnrc1, Ptp4a2, Rap1a, Pter, Tmem43, Pbld2, Kpna3, Rad51ap1, Plekhj1, Sgms1, Prpf31, Nr3c2, Arrb1, Laptm4b, Mrrf, Peg3, Efcab14, Ppp1r2, Rbms1, Trim2, Nfe2l2, Arid3b, Cert1,
Ung, Clec14a, Dennd6a, Kctd13, Itga6, S100a6, Yju2, Spty2d1, Chaf1b, Furin, Bag1, Bcl6, Dcp1a, Rnf6, Trib1, Uqcrh, Trio, Fancl, Spata17, Osbpl5, Dennd10, Angptl4, Cask, Ywhah, Samm50,
Nrbp1, Nfkbiz, Mrpl54, Rdm1, Specc1l, Hnrnpl, Cyb5d2, Thra, Reck, Atr, Emc7, Eme1, Tspyl1, Ubqln1, Sack1h, Mplkip, Itsn1, Senp1, Eif2a, Rnf123, A930033H14Rik, Hmgb3, Syk, Rabl3, Mapk1ip1,
Sfrp4, Nucb1, Stam2, Irak4, Cdk12, Zbtb5, Med16, Map3k8, Katnip, Jpt1, Zfp248, Trappc9, Parl, Klhl22, Card19, Prrc1, Noc4l, Rcor3, Eef1a1, Glipr1, Scap, Mnd1, Itgb1, Zfp395, Cnot6l,
Ddb1, Camkk1, Wrn, Cpm, Clasp1, Zfx, Eny2, Lin9, Arhgap10, Mcm3, Timm17b, Tle1, Fnbp4, Dok4, Zbtb48, Trip10, Mief1, Orc3, Asap3, Slc39a13, Snrpd3, Tmem132a, Dyrk3, Zfp771, Pfas,
Abcf1, Brf1, Pgd, Abcf2, Shcbp1l, Zfp354c, Hpcal1, Myl12b, Ldlrap1, Cysrt1, Toe1, Zfyve16, Stn1, Patz1, Lpar1, Taok3, Kansl2, Chchd2, Nck2, Trmt2a, Mboat7, Mrc2, Rpl28, Etnk1, Msl2,
Gpc3, Pex11b, Mrps12, Rassf8, Nfe2l1, Rcor1, Aqp11, Vmp1, Emilin1, Nup133, Anln, Inpp4a, Dis3, Klhl2, Gtf3c6, Tuba1a, Irf3, Uqcrc1, Vps25, Trim62, Ppfia3, Yeats2, Abhd2, Cmas, Tmem19,
Il1rl1, Ppp1r7, Mtf1, Chmp1a, Zfand1, Gucd1, Dusp3, Slc8a2, Chmp5, Cyhr1, Accs, Hspa2, Prc1, Eci1, Nfxl1, Zfp990, Mib1, Zmym5, Rps9, Ppm1e, Caprin1, Ripk2, Tepsin, Zranb2, Stard9,
Asphd2, Fank1, Xab2, Lnpk, Mrpl48, Rhof, Zfp652, Cox11, Mknk1, Tmem63b, Gja3, Ppif, Pik3ip1, Zng1, Cycs, Chpf, Exoc6b, Mia3, Srrm1, Setbp1, Mrto4, Tedc2, Mau2, Micu1, Fn1,
Katnb1, Stt3a, Ccdc124, Wrap53, Mtmr9, Armc10, Htra1, Hars2, Rbm48, Lck, Mrps9, Park7, Hdhd3, Cenpc1, Rhbdd2, Spata6l, Etv3, Arhgef40, Ehd4, Aamp, Exd1, 4833439L19Rik, Notch3, Atp8b2, Ror2,
Asxl2, Lasp1, F2rl2, Tyw2, Rsbn1, Dtymk, Rpl35, Taf1, Cactin, Csnk2a2, Smarcal1, Nr1h3, Pip4p2, Exoc5, Tada1, Hfe, Acap2, Hmgcr, Rpl11, Spns1, Rsl1, Rtn2, Runx2, Ndufaf8, Haghl,
Emc1, Tnfaip2, Cdk1, Dok1, Ube2i, Hagh, Rrn3, Mon2, Cenpm, Yaf2, Fam174c, Atp5mf, Sanbr, Entr1, Mcm10, Atxn7, Stimate, Kmt2b, Unc5b, Ptn, Phax, Slirp, Crtc2, Dynll2, Med18,
Fahd2a, Stxbp3, Npm1, Pih1d1, Trp53inp2, Pudp, Larp1, Asb1, Dynlt2b, Tbc1d17, Edc4, Cmss1, Insig2, Pex10, Mtch2, Bdnf, Slc12a6, Wdr17, Zfp157, Tmem170, Trp53bp1, Nemp2, Tspan12, Six5, Aff4,
Axin1, Map1lc3b, Cnpy4, Idua, Ap3m1, Pex13, Pitx3, Spag7, Kcnj10, Tiparp, Rad54b, Derl3, Cfap97, Rab24, Itpkc, Fbxo30, Tmem126b, Got1, Calm3, Ssbp1, Atrx, Ppp1r9b, Nit1, Prss55, Btg3,
Epb41l2, Tmem108, Kif16b, Dnaja2, Ppie, Pkn1, Kdm4d, Rab13, Tmco1, Gm9958, Gpr157, Piezo1, Celf6, Fbxo2, Nars1, Fam76a, Gls2, Dpy19l4, Actr3, Ccnh, Socs6, Tdrd7, Ppp2r1a, Tmem179b, Mtarc2,
Tnfaip3, Zfp623, Ccdc158, Trmt6, Amacr, Jkamp, Hadha, Dscc1, Ift140, Rpl15, Nrtn, Paip1, Msh6, Zc3h12a, Sde2, Nek11, Cep83, Tmem218, Tvp23b, Mrpl39, Gtf3c3, 1110004F10Rik, Pdia6, Lrrc63, Mrpl27,
Mettl1, Fstl3, Mtnd6, Ctsd, Jph2, Slc49a4, Atp11c, Tmem263, Mycbp2, Hibch, Gstm1, Mrpl44, Map3k20, Arf6, Mospd3, Adh5, Zfp764l1, Atad3a, Soat1, Recql, Uap1l1, Arhgap26, Ercc2, Spata2, Relt,
Aurkaip1, Ube2w, Taf4b, Upf3a, Pts, Purg, Klf4, Mark2, Cwf19l2, Exosc8, Elavl1, 4933424G06Rik, Pxn, Actr6, Adamts4, Gm5468, Prkag2, Sugp2, Slmap, Sumf1, Adprs, Styxl1, Zmym2, Ubac1, Dennd4a,
Rab29, Birc3, Mllt1, Snapc5, Bbs5, Nectin3, Fosl2, Wasf1, Armc6, Coq9, Lamtor3, Lif, Ttll11, Socs3, Slc16a1, Aagab, Cdkl3, Add3, Zfp335, Pan3, Kif3a, Mtmr2, Sptlc2, Mdm2, Rhbdf2,
Dda1, Kcnj2, Pick1, Snx5, Rab7, Strada, Txnl4a, Smpd2, Srsf9, Gpc5, Nudt3, Rassf2, Usp53, Izumo4, Slc25a15, Lss, Tmbim1, Mmp15, Zfp839, Tardbp, Vegfa, Slc35a5, Dnajc24, Crlf2, Gm10717,
Nme6, Stmn1, Aatf, 2310057M21Rik, Ilrun, Ube2a, Gpalpp1, Acp2, Eps15l1, Lin7c, Glyctk, Marveld2, Or14j9, Ssbp4, Nek3, Dmac2l, Dnajc3, AY074887, Anapc4, Wdr38, Ferry3, Peg10, Thoc1, Smtnl2, Nr6a1,
Adamts10, Zbed6, Pdzd8, Zfp358, Wdr47, Zmat2, Phtf1, Tuft1, Cnbd2, Zfp825, Ube2g2, Ppp1r8, Btbd10, Ncoa7, Ormdl2, Pom121, Zfp37, Jade3, Gmeb2, Dcun1d5, Brd7, Gfus, Chmp6, Phip, Chrac1,
Fam168a, Mtnd5, Pigc, Erlin2, Srcap, Rheb, Gpr108, Dusp1, Gzme, Syce2, Acly, Vma12, Efr3b, Plod3, Aptx, Cfap69, Csnk1e, Gigyf2, Anapc2, Rbbp9, Saal1, Frzb, Bcl7c, Zfp113, Tsg101,
Oxsr1, Tmem221, Paxbp1, Bpgm, Fimp1, Xrcc4, Psph, Hectd2, Exosc4, Ccdc112, Ptpn1, Pms2, Wdr53, Lrrc8b, Impa2, Rps19, Fyco1, Cyb5b, Cul1, Foxa3, Kdm2b, Sgsm3, Rnf149, Ggnbp2, Xkr6,
Smarcc2, Mt-Cyb, Vamp4, Snu13, Vps8, Smarcd1, Tnpo1, Ctdsp1, Hcfc1r1, Ccnf, Jmjd1c, Ppfia1, Slc25a32, Setd3, Tbc1d14, Mpc1, Atp1b3, Kctd7, Ccp110, Cdk4, Hspbp1, Krtcap2, Pfkfb3, Rnf8, Coq6,
Slc20a2, Birc5, Cdv3, Ptpn4, Abat, Pet100, Top3b, Gm10719, Exoc2, Cox7b, Ddt, Jag1, Zscan29, Mier3, Amot, Snrpc, Ints5, Ppa1, Phf21a, Akap13, Tbc1d20, Dnajc5, Ell3, Zbtb4, Rpp30,
Tgfb3, Romo1, Tsen15, Trp53i13, Tmem123, Insr, Hltf, Csnk1g2, Armc1, Pcca, Rhobtb1, Ctnnd1, B4galnt3, Cdk9, Dedd, Rpf1, Ccdc88c, Pdia5, Mast3, Rfxank, Chd9, Trim16, Stard4, Man2a2, Timeless,
Arfgef1, Rcl1, Sat1, Ppcdc, Cfap52, Ranbp3, Mbtd1, Prim2, Cpne3, Dnm2, Chuk, Ube2d3, Eya1, Pbk, Lrrc27, Lactb2, Pex14, Washc4, Sphk2, Mvb12a, Stk17b, Cox5a, Ivd, Caprin2, Frmd6,
Trmt5, Pdxk, Lmo7, Podnl1, Snrpd2, Mdfic, Ppm1m, Commd5, Ptprf, Ninl, Sergef, Plat, Pla2g4a, Zswim9, Pspc1, Tom1, Usp37, Mphosph8, Med29, Mfn2, Tsen34, Srm, Raver1, Rae1, Plbd2,
Klhl26, Gak, Elovl6, Per3, Tceal9, Telo2, Lhfpl2, Igsf3, Cdkn1a, Tmem106b, Arf2, Txnrd1, Ddx23, Bfar, Lman1, Ap5z1, Eif3c, Ephb2, Tars3, Fnip2, Rmdn1, Ttc21a, Polg, Poglut2, Arl4c,
Vars2, Bptf, Brap, Gnl1, Polr3b, Gtf2f1, Zmat5, Pias1, Ccdc50, Nbl1, Ppm1k, Rpl7a, Dpm2, Arhgef17, Vti1a, Gm10306, Ybx3, Haus6, Alg3, Hapln1, Tapt1, Gmpr, Nab2, Bmpr2, Desi2,
Rfc1, Cramp1, Klhl21, Paf1, Itgb3bp, App, Pnrc2, Ccnt1, Carmil1, Gramd1a, Srpk1, Gng10, Gpx4, Spink10, Eef1akmt4, Mrpl52, Rab8a, Mettl5, Zfp518b, Smg1, Atad2, Ubxn7, Alpk1, Spata33, Cibar1,
Lrba, Txndc5, Ei24, Fam135a, Hsf1, Rpl22, Acss2, Slc9a5, H2bc3, Pou6f1, Gdap2, Cenpq, Prorp, Nme1, E2f8, Cmtm4, Ttc4, Snrnp40, Emc4, Hint2, Ppp2r3a, Bcl2l13, Fndc3b, Nbea, Tbl1xr1,
Ftsj3, Ankrd16, Obsl1, Tsga10, Ctps1, Zbtb7a, Sccpdh, Pgm2l1, Dydc2, Alg8, Prpsap1, Thoc6, Fgfr3, Med8, Prr14l, Nbeal2, Kbtbd7, Ano10, Mrfap1, Ccne1, Dcun1d3, Gm19426, Rpl8, Nudt16, Pccb,
Tusc1, Helz, Ankrd52, Pole, Gtf2h1, Senp3, Ccn1, Ypel1, Rnf4, Cd63, Ubb, Rnf103, Etv4, Ticrr, Zfp629, Casp3, Rab11fip5, Btbd19, Nolc1, Fam89a, Slc35e3, Prickle1, Cox7c, Pcmt1, Rin2,
Prtg, Tcof1, Hs2st1, Vwa8, Xkr8, Rad23b, Elmo2, Ap1g1, Mob1b, Plcxd2, Hexb, Mtln, Nat9, Thrap3, Ascc2, Stard6, Zc3h15, Ogdhl, Agl, Fbrsl1, Enkur, Foxk2, Rmc1, Rps20, Ern1,
Ipo7, Plin2, Sap30bp, Ubqln4, Cers1, Lats2, Tle6, Dnajc11, Rgs12, Nrdc, Ldha, Stard3nl, Ppp2r5b, Nfu1, Lyl1, Naa38, Mrpl46, Eif1a, Qrsl1, Ift81, Bcl2l12, Top1, Pigx, Zfp27, Tti2,
Zfp202, Kbtbd2, Eftud2, Fbxl19, Kdelr2, Nudt21, Gsto2, Blm, Pik3cb, Zer1, Ubtd2, Gm10720, Fcho1, Ccdc93, Lyrm9, P4htm, Ccna2, Serinc1, Gpatch2l, Ezr, Tbc1d4, Sec14l1, Auts2, St8sia6, Snx18,
Tspan33, Map9, Cdc26, Psma4, Api5, Tmem33, Rmnd1, Srsf1, Vmn1r4, Zap70, Med17, Stk11ip, Ccdc18, Polr2h, Map4k5, Armc8, Rad51ap2, Slc25a40, Lipt1, Ramacl, Bag5, Nedd1, Tpgs2, Cand1, Lsm12,
Abtb1, Ddias, Stk38l, Tnrc18, Fktn, Stau1, Nol7, Serpini1, Cacul1, Dennd2a, Mdh1b, Lpp, Ptbp1, Cmip, Hlcs, Ddit4l, Gtf2h3, Urgcp, Abca17, Hnrnpll, Cep162, Drg2, Utp23, Smarcc1, C2cd2,
Zdhhc24, Mrps11, Dazap1, Syt3, R3hcc1, Ash1l, Gtpbp2, Uckl1, Tmem126a, Kansl3, Acin1, Hps5, Faap100, Vezt, Pop1, Strn3, Ndufb9, Gtf2a1, Sardh, Palb2, Calm1, Oser1, Pde4d, Ctbp2, Def6,
Tmem41a, Kctd3, Ttpal, Garem2, Gpr146, Ppia, Rps5, Ptprs, Gm14137, Fbxo44, Nfrkb, Pprc1, Grcc10, Gm10549, Zfp444, Hsp90aa1, Dusp19, Tipin, Cnot6, Slc17a7, H3c2, Rchy1, Arhgap12, Rnf170, Glrx3,
Dnpep, Neu1, Ube2r2, Alg13, Kat6a, Tmem60, Crls1, Ubr5, Rbis, Apex1, 4930558K02Rik, Mettl27, Klc3, Lemd2, Usp40, Sem1, Pes1, Tarbp2, St7l, Pwwp2a, Mia2, Npat, Magoh, Man1a, Rnf113a1,
Llph, Kat6b, Pttg1ip, Zfp639, Ing4, Zswim4, Mcpt8, Trp53inp1, Zbtb7b, Pgap3, Smad5, Ccnb1ip1, Ezh2, Eif5b, Atg4b, Tpm4, Katnbl1, Micall1, Dctn1, Psmg2, Gmnn, Per2, Zfas1, Bend5, Notum,
Nlk, Vcl, Camkk2, Bivm, Nab1, Med1, Slc39a7, Tgfbrap1, Ifrd1, Kitl, B9d2, Cutc, Ndel1, Eef2, Rnf146, Tnfsf12, Il12rb2, Dtl, Hspd1, Orc4, Pros1, Keap1, Ndufa1, Opa1, Psmd14,
Rev1, Slc38a12, Gapdh, Slc37a4, Gspt1, Uba3, Chd1, Ylpm1, Qrich1, Phf7, Pus7, Ing1, Glg1, Atp6v0a1, Csf1, Hs3st4, Iqcg, Psmb4, Zfp746, Popdc1, Plod1, Tut1, Ankrd17, Agpat1, Septin9,
Isy1, Prpf8, Ppp1cc, Dnajb2, Afmid, Ankrd10, Zmynd11, Cmpk1, Fubp1, Ttf2, Ipmk, Net1, Rasef, Tex30, Ak6, Dcbld2, Gdpgp1, Srp9, Gm43738, Usf3, Hddc2, Mlec, Tcf25, Taf9, Hecw2,
Rpl22l1, Mms22l, Sema3d, Inpp1, Ap4e1, Dis3l2, Mpp1, Ipo11, Eid2, Uspl1, Bmf, Msh2, Hmgxb3, Ndrg3, Prdx5, Stoml1, Usp33, Gorasp2, Dohh, Cuedc1, Herc2, Myo9a, Tm9sf4, Tmbim6, Ganab,
Eef1b2, Setd1a, Homer3, Nt5dc3, Dhx32, Epha2, A730061H03Rik, Il3ra, Gemin4, R3hdm1, Parp11, Psen1, Trim45, Matr3, Rogdi, Odf2l, Uros, Cox6b1, Irf6, Kifc2, Ctnnal1, Mtco1, Pak3, Cdkn2aip, Ogfr,
Polr3g, Defb6, Ndufb7, Dusp11, Xpc, Hint3, Wwc2, Ncapg, Stil, Arhgap17, Rnf187, Bcl2l11, Med21, Saxo2, Zfp207, Myl6b, Bckdk, Tkt, Xpnpep1, Rsrc2, Slc35d1, Zbtb22, Kif2c, Med20, Ccdc73,
Amdhd2, Eef2k, Saxo6, Gtf2ird1, Bud13, Gm42957, Chadl, Kcmf1, Ube2e2, Ywhab, Rcc1l, Supt16, Khdc4, Mob3a, Alg14, Osr2, Klhl42, Dtwd2, Dapp1, Pycr2, Galnt2, Prcc, Dnttip1, Eef1akmt2, Gtse1,
Smim3, Ddx18, Dcaf11, Tsku, Trim27, Prdm6, Swt1, Dtnb, Utf1, Cdca2, Actn3, Sin3b, Sdcbp, Pcif1, Pip4k2c, Gtf3a, Slc35c1, Slc25a1, Klf3, 1810062G17Rik, Cenpu, Ptrh2, Hnrnpdl, Ece2, Tef,
Gbx1, Kctd10, Cdk16, Dpy30, Shroom1, Znrf2, Chfr, Crim1, Gstp1, Mysm1, Klhl36, R3hdm4, Gm10762, Supt3, Baz1b, Btrc, C130050O18Rik, Pank3, Brip1, Rpl18a, Xrra1, Cct4, Gpatch1, Atxn2l, Zfp324,
Clk4, Pank2, Cmklr1, Glo1, Wac, Trim41, Tubg1, Washc5, Prdm2, H2ax, Trim32, Dnajb4, Smim5, Mtr, Nod2, Zdhhc4, Erp44, Eapp, Cope, Elac1, Yme1l1, Zfp606, Rps6ka1, Ube2h, Slc35f6,
Zfyve26, Map1a, Nkapd1, Tmem128, Nsa2, Fbxl20, Zfpm1, Echs1, Ssb, Rprd1b, Fastkd3, Etfa, Mrpl34, Idi1, Alyref, Tmem144, Sgcb, Chtf8, Fam216a, Chchd7, Nadsyn1, Gm20661, Acat2, Uchl3, Krit1,
Pomgnt1, Nfs1, Cdkn2c, Denr, Hmgn1, Trappc2, Cpsf6, Prr11, 2610008E11Rik, Ccdc82, Sesn1, Syvn1, Ercc3, Fbxl5, Nek4, Fra10ac1, Ttc3, Rtcb, Mnmip1, Agpat2, Tomm70a, Dot1l, Pcf11, Ube2d1, Pip5k1a,
Rbm42, Slc61a1, Pcid2, Olfml3, Cgas, Pygb, Adck2, Ppp2r5a, Tusc3, Cyp1b1, Nudcd3, Taf6, Bub1, Sf3b1, Sdc1, Thoc3, Tbc1d1, Fut10, Csnk1d, Aunip, Terf2, Tsnaxip1, Triobp, Rb1cc1, Diaph3,
Plekha6, Cenpf, Scrib, Eif4h, Picalm, Map1lc3a, Cited2, Esam, Rida, Pus7l, Haus8, Cdyl2, Rps6ka3, Ptpn9, Atp4a, Sclt1, Smpd3, Nsfl1c, Dzip3, Errfi1, Shq1, Cwc25, Smyd4, Pten, Sucla2,
Zfp266, Nfkbil1, Iba57, Dgkd, Stx11, Nsun4, Polr3d, Mylip, Polr3a, Tax1bp3, Tspan15, Disp3, Prrc2a, Mtss1, Tmem151a, Jak3, Ttc1, Pa2g4, Poldip3, Vapa, Tigd3, Cbx1, Zyg11b, Fbxo43, Smim11,
Pgap2, Abcg2, Ttll4, Snx16, Rps6, Sorbs2, Rsad1, Mphosph10, Txndc9, Tiam1, Dgki, Trappc14, Dop1a, Nme2, Ptpn22, Eif2ak1, Rabggtb, Mtco2, Plscr2, Zcchc17, Pigl, Dlgap5, Nupr1, Kat5, Sbf1,
Ergic3, Timm17a, Ppp4r1, Deup1, Mllt11, Snf8, Tomm6, Fga, Gatc, Ubap1, Calcoco1, Nol10, Tas1r1, Ropn1l, Med4, Rps17, Kyat1, Egr2, Klf7, Syt14, Rfc4, Gamt, Cks1b, Akr1a1, Mrpl15,
Rab2a, Zfhx3, Banf1, H2ac12, Rapgef2, Fgd6, Anapc5, Hmgcs1, Fsd1l, Metrn, Set, Pogk, Mgat4b, Ibtk, Larp7, Coa7, Ap5m1, Gins4, Git1, Timp2, Vps37b, Mterf3, Terf1, Plekhm3, Asnsd1,
Tmem239, Sart3, Naxe, Pnpla7, Prkcsh, Dusp26, Ercc5, Tssk6, Mrps18b, Sass6, Qars1, Cdc14a, Rreb1, Fzd5, Hnrnpab, Smim31, Tex261, Tysnd1, Catsper2, 4933427D14Rik, Tfpt, Nfkbie, Gxylt1, Tesk1, Lrrc42,
Chp1, Csrp2, Mertk, Rbm5, Ntan1, Fam110b, C2, Wars1, Mrtfb, Clasrp, Ccn4, Nuak1, Oxa1l, Fdx2, Sertad1, Sp4, Dennd11, Tmem9, Ipo9, Gpbp1l1, Ssh1, Polr1h, Luc7l, Xrcc2, Zfp235,
Hat1, Kctd9, Oip5, Pnpo, Dmwd, Fhod3, Stab1, Aldh4a1, Zbtb14, Tmco4, Usp46, Uqcc2, Usp27x, Tia1, Pnma2, Fbxo11, Fbxo31, Mxi1, Ralgds, Rbbp5, Alg11, Kctd6, Ncaph, Sgms2, Zfp62,
AU041133, Gtf2b, Klhdc2, Dstyk, Hnrnph3, Iws1, Usp35, Habp2, Ndufb2, Lgals9, Osbpl1a, Ublcp1, Pja2, Atp2a2, Fbxo33, Slc25a35, Ptgis, Ctnnb1, Zc3h10, Incenp, H2ac18, Slc9a8, Hmox2, Nox4, Slc38a2,
Zfp319, Bphl, Marchf5, Ube2k, Spart, Ep300, Pdlim2, Exoc6, Kpna2, Elp5, Usp45, Ndufs2, Pradc1, Tsc22d1, Plk3, Rmi1, Cep250, Eepd1, Cdk18, Ptk2, Lsm1, Mad2l2, Mrps6, Lrrc1, Fam76b,
Fem1b, Stoml2, Tmeff1, Myh14, Tmem59, Slc15a4, Lrpap1, Pafah1b2, Blcap, Ankhd1, Purb, Dusp18, Uba7, Srsf11, Tfeb, Atox1, Pkmyt1, Ptov1, Mcl1, Dusp8, Mpnd, Ly96, Milr1, Col15a1, Pigo,
Zfp946, Rfng, Synj1, Ncaph2, Twf2, Ddah2, Ndufa5, Taf4, Tal1, Cntnap4, Crcp, Ice1, Klhl8, Polr3f, Nadk2, AW146154, Tdg, Suz12, Litaf, Icmt, Prps1l3, Arid4a, Col1a2, Fign, Psip1,
Wdfy3, Ints7, Fhip2a, Hexd, Mrps5, Rfk, Gls, Aph1b, Cyb561, Clic4, Rpl26, Dnajb5, Eif5, Ca5a, Pacsin2, Sdf4, Cspp1, Eif4e, Polr2i, Zfp28, Samd4, Fxr1, Phxr4, Gins2, Llgl2,
Pld2, Ube2d2a, Lrrc14, Slc75a1, Pik3r2, Ccdc66, Atxn7l3, Gyg1, Limk1, Ccdc30, Dipk1a, St3gal6, Ola1, Gtpbp8, Ucp2, Gabpb2, Hmg20a, Tbc1d10b, Dhtkd1, Akap5, Rnf135, Fndc3a, Mon1a, Cd320, Mbip,
Ddx39b, Cort, Gtf2e1, Pcyt2, Clic1, Uqcc3, Slc9d1, Hivep3, Ankrd39, Vps72, C2cd5, Extl3, Mapre2, Adipor1, Snx6, Tmem101, Rbm14, Cdiptos, Pfn1, Myl12a, Gfod2, Cenpk, B4galt7, Rbks, Lonp1,
Ascc1, Rfwd3, Inha, Rcn1, Anapc1, Taf12, Sec24b, Mtg2, Spmap2l, Ly6e, Zdhhc16, Usf1, Scube2, Cacna1a, H6pd, Tmem39b, Mtnd1, Inpp5a, Ube3a, Tars1, Usp1, Snd1, Timp1, Gm10382, Gnaz,
S100a3, Rock2, Nmbr, Slk, Gm11168, Msrb2, Atg16l1, Trp53, Mlh1, Appl2, Sbf2, Mrps16, Pelo, Rmnd5b, Slc12a7, Spcs2, Armh4, Slc25a11, Mydgf, Bop1, Atp2b4, Uqcc5, Dync2li1, Atp5mc3, Cdh24,
Tlk2, Rnpep, Rab39a, Anp32e, Acaa2, Dhcr7, Ppp1r15a, Rsad2, Tecr, Fkbp3, Fbxo7, Arnt, Spsb4, Pdlim5, Ptpra, Tpd52, Lig3, Timm22, Rab4a, Oplah, Map7d1, Slc4a2, Paxx, Elk4, Psmd12,
Dzank1, Tec, Abi1, Prr13, Ywhaq, Kctd5, Gdf9, Huwe1, Snrpf, Wasl, Zfp57, Fbln1, Tsc22d2, Skap2, Zfp94, Mphosph6, Gatb, Tmem240, Nat8f1, Arih2, Slc30a3, 4933406P04Rik, Klhl9, Rspry1, Vps33b,
Sco1, Far1, Mrpl47, Pin1, Gm21985, Pla1a, Lin7b, Ccna1, Xbp1, Nuak2, Catspere2, Adamts9, Zkscan6, Pgm2, Mccc1, Abcb4, Tatdn2, Slc25a2, Prag1, Mllt10, Ppp1r3d, Smc5, Foxj3, Tnrc6c, Ctc1,
Cab39, Pea15a, Irf9, Fam53c, Yars2, Pcyox1, Pisd, Nxpe3, Scyl3, Rpn2, Igsf9b, Isg20l2, Mnat1, Sgsm2, Smap2, Mgme1, Vps13a, Rab21, Ccdc88a, Sertad3, Ankrd37, Polrmt, Cln5, Map3k3, Akap7,
Mxd1, Klhl25, Zfp385a, Msantd3, Cblb, Usp34, Mcph1, Rpain, Epg5, Ciao2b, Ppp2r5d, Akr7a5, Dusp12, Cyb561d1, Frs2, Atp5f1a, Zkscan17, Coq5, Tcirg1, Snrnp27, Arid1b, Tmem158, Rps23, Selenos, Ice2,
Ints12, B3gnt5, Sfxn5, Nkapl, Nod1, Fhip1b, Prdx6, Hmgb2, Sertad2, Rad50, Spata24, Mapkapk5, Smarce1, Esd, Stard5, Morf4l2, Rgs18, Fdxacb1, Klf9, Taco1, Lmln, Ten1, Rnf128, Atp2b1, Tnfaip8l3,
Myof, Ripk1, Rapgef6, Mri1, Tbata, Plekhb1, Tmub2, Cnot7, Ap5s1, Flna, Itga5, Foxo3, Med24, Nup93, Cecr2, Bod1, Gm5447, Spata2l, Rhno1, Cnot4, Sigmar1, Faf2, Bicd2, Slc38a9, Trabd,
Eif3b, Sephs2, Pgs1, Chmp7, Osbp, Gm16181, Fbxo46, Cox15, Nsrp1, Slc6a8, Pgrmc1, Tor2a, Fancg, Ppt1, 5730522E02Rik, Ube2s, Trib2, Mier2, Qtgal, Rpl39, Emc8, B4galt4, Cenpl, Lysmd3, Kcnt2,
Ap3b1, Ttll3, Fbxo8, Cdc25a, Spaca6, Gtf2h2, Tmem97, Tnfrsf12a, Pogz, Spg21, Cenpw, Afap1, Hnrnpc, Rpl32, Cyld, Gnas, Ctnna1, Acbd5, Ralgapa2, Mfap1b, Gm37988, Trbv1, Tmem161a, Specc1, Rab34,
Trappc8, Rnpc3, Gm10840, Bhlhe40, Spats1, Tmem129, Ccdc159, Smndc1, Nfx1, Tjap1, Mmab, Tyms, Kbtbd6, Pgghg, Zfp532, Tmem229b, Gna13, Tmem243, Zfp697, Loxl4, Egfl7, Taf1b, Urb1, Ralgapb, Rsl1d1,
Tnfaip1, Ciao2a, Pinx1, Prex1, U2af2, Dbndd2, Fut9, Timm50, Slc35a4, Rpl24, Nfyb, Txndc17, Ak9, Rnf13, Apoo, Mta2, Cldn23, Csrnp2, Lrch1, Tm9sf3, Ndrg2, Atg14, Usp32, Snx21, Prpf6,
Slc1a4, Ubr7, Ctdnep1, Rwdd3, Gm3739, Elob, Smg6, Rbpms, Tspan9, Armcx4, Sgcd, Mrpl2, Aplf, Mtmr4, B3gat3, Coa8, Herpud1, Hspa5, Sh3tc2, Mios, Ccnd3, Rasa1, Ankrd24, Hyls1, Foxp4,
Khnyn, Ptgr3, Neil3, Zfp933, Elmo3, Utp14b, Glrx2, Atl2, Clybl, Pbx2, Rbm6, Bclaf1, Usp4, Prpf40b, Airim, Dock8, Srsf10, Tacc1, Sugct, Tnip2, Cipc, Cndp2, Samd12, Golt1b, Zfp276,
Senp6, Ncln, Med31, Capza2, Plagl2, Garnl3, Tmem230, S100a10, Cacnb3, Fstl1, Babam1, Kifbp, Rfx3, Cdin1, Hdac4, Gatad2a, Ppdpf, Wdhd1, Saraf, Tent4a, Atg3, Zmiz2, Pik3ca, Ttc7, Map3k1,
Vps13d, Hpf1, Zfp932, Fkbp11, Lat, Bet1l, Rnft1, Mrpl20, Zfp292, Lratd1, G3bp2, Akirin2, Txn2, 6430550D23Rik, Sec16a, Cyth3, Plekho1, Casz1, Nap1l4, Smim7, Dusp5, Stum, Arhgap8, Pdgfra, Tmem9b,
Pgap4, Ocel1, Capn2, Rilp, Mtfr1l, Copg1, Ap2m1, Gar1, Pheta1, Scgb3a2, Wdtc1, Slc25a28, Spats2, Rfc5, Sppl2a, Commd1b, Kcng2, Eif4ebp1, Taf1c, Ubap2, Rplp2, Nudt13, Bcor, Ogfod1, Kiss1r,
Arhgap42, Raver2, Crmp1, Ech1, Wipi1, Ipo5, Xpo1, Sarm1, Clptm1l, Gnb1l, Mrps35, Met, Cnnm3, Dctn3, Gm29427, Tgfb1i1, Ptk2b, Spns2, Zfp821, Slc30a9, Fam133b, Spc25, Trim21, Ghitm, Rabif,
2010315B03Rik, Pcyt1a, Chd7, Brpf3, Fam227a, Nxt1, Trip11, Ssr3, Rnf11, Abl2, Tmtc2, Cebpzos, Fcho2, Dnah7a, Plk4, Hipk3, Ttc39b, Ammecr1, Susd6, Tuba1c, H2bc7, Vps54, Orc5, Snx9, Nubp1,
Ptges3, Gm28042, Tmem205, Cds1, Pcbp2, Otud1, Prickle4, Paip2, Metap2, Tpr, Acvr2a, P2rx1, Zfp383, Pde8a, Zfp263, Parp10, Ift20, Cfap36, Nudt19, Casp7, Dmxl1, Zfand4, Anapc15, Gstz1, Gopc,
Rbm39, Rab5c, Abl1, Ca2, Parp4, Gm10778, Zfp143, Bbs10, Tssc4, Psrc1, Pias4, Stradb, Erg28, Larp1b, Srr, S100a11, Ago3, Raf1, Smarcd3, Knstrn, 1700069L16Rik, Cic, Limd1, Rdh10, Tfb2m,
Lef1, Ccdc87, Soat2, Mast4, Itm2b, Eif2s1, Alg1, Lin52, Cbx8, Snupn, Gm20503, Gm10941, Mpz, Dffa, Cflar, Tbpl1, Gnptg, Jun, Zfp511, Tiprl, Coro1b, Vps41, Chmp3, Vdac3, Yif1b,
Crlf3, Ube2v1, Map2k7, Slc2a8, Cul7, Slc23a2, Ak5, Cybrd1, Morc3, Nrf1, Ttll7, U2surp, Nub1, Ankrd1, Lmna, Ripply3, Acbd6, Tmem201, Map3k7, Mrpl19, Farp2, Tnks, Wdr81, Cdca8, Trmo,
Skp1, Pik3r1, Nup85, Brme1, Lypla1, Fblim1, Nexn, Faim, Marchf3, Mtmr1, Champ1, Pabir2, Usp29, Dusp4, Zfp365, Ehd2, Ptpn14, Zfp41, Rab3il1, Sh2d3c, Bard1, Zfp512b, Ddrgk1, Pakap, Ccnt2,
Rpl10a, Lmtk3, Hspa13, Ubash3b, Gdpd5, Samhd1, Zbtb38, Atp6v1h, Ppm1d, Gk, Smg5, Polr1has, Smc2, Serinc4, Ube2m, Capn1, Nr2f6, Cryzl1, Rpl37, Pdcd7, Sowahc, Gm21738, Ap4m1, Letm1, Tubb6,
Mkrn1, Foxm1, Lrch4, Zfp523, Unc13a, Fancm, Pibf1, Gm9955, Zbtb41, Klf11, Efhc1, Exo1, Gzmd, Cep128, Ampd3, Pdcd10, Ppp1r3f, Mtss2, Psmb5, Pabpc4, Itpr3, Igsf9, Nrde2, Selenoi, Aqp9,
Cops6, Lect2, Kif7, Rif1, Paxip1, Acsf2, Ctcf, Slc12a4, Plxnb2, Thap2, Fip1l1, Zpr1, Cars2, Lzts3, Cbl, Acvr1b, Tlnrd1, Rap1gds1, Ptpn11, Slc19a1, Slc45a4, Cltb, Cdk17, Top3a, Mrtfa,
Yes1, Gripap1, Habp4, Cul4b, Adap2, Pcsk4, Zfp503, Ccdc107, Tmem167b, Hdhd2, Rhoj, Tbc1d2b, Adnp, Phlda1, Fkbp2, Ccnj, Hsd11b1, Mrpl3, Col1a1, Plekho2, Krabd3, Zfyve9, M1ap, Krr1, Tmem222
